# HP_RADIAL_RAY_DEFICIENCY

Organism: Homo sapiens
Source: MSigDB 2026.2.Hs, Human Phenotype Ontology

Radial ray deficiency. Radial dysplasia, also known as radial longitudinal deficiency, includes radial clubhand and is a disfiguring, and potentially disabling, congenital limb anomaly. The entire upper limb may be involved, although the defect is most evident in the forearm and hand. Affected children suffer a variable degree of hypoplasia or absence of the preaxial skeleton and soft tissues, in particular the thumb, radius, and dorsoradial soft tissues. The hand is usually radially deviated and subluxated off the distal aspect of the ulna, the ulna may be shortened and have a bow-shaped deformity, and there is no true wrist (radiocarpal) joint in Bayne2 type-III and IV radial dysplasia. [PMID:28603568, PMID:29257019, PMID:3559066]

Members (8):
- FAAP100 (FA core complex associated protein 100)
- FLVCR1 (FLVCR choline and heme transporter 1)
- GLI3 (GLI family zinc finger 3)
- LEF1 (lymphoid enhancer binding factor 1)
- RAD51 (RAD51 recombinase)
- RFWD3 (ring finger and WD repeat domain 3)
- SALL4 (spalt like transcription factor 4)
- SAMD9 (sterile alpha motif domain containing 9)

Exact source: HP:0006433
